ZNF644 (zinc finger protein 644) (part 1 of 2)
Homo sapiens, TFLink, small- and large-scale evidence

Targets (5180):
A2M A2ML1 AAAS AADAT AAMDC AAMP AAR2 AARS1 AARS2 AASS AATF ABCA10 ABCA13 ABCA3 ABCA4 ABCA5 ABCA6 ABCB1 ABCB7 ABCB8 ABCB9 ABCC10 ABCC11 ABCC12 ABCC2
ABCC3 ABCC4 ABCC6 ABCD4 ABCE1 ABCF1 ABCF2 ABHD10 ABHD12 ABHD16A ABHD17B ABHD5 ABHD6 ABI2 ABITRAM ABLIM1 ABR ABT1 ABTB1 ABTB2 ABTB3 ACAA1 ACACA ACACB ACAD11
ACAD9 ACADM ACAT1 ACBD4 ACBD5 ACBD6 ACE2 ACIN1 ACKR2 ACO1 ACOT1 ACOT6 ACOT7 ACOX2 ACP2 ACSL3 ACSL5 ACSL6 ACSM1 ACSM2A ACSM2B ACSM3 ACSM5 ACSS2 ACSS3
ACTB ACTL6B ACTL8 ACTN2 ACTR1A ACTR1B ACTR3 ACTR3B ACVR1 ACVR1B ACVR1C ACY1 ADAM11 ADAM17 ADAM22 ADAM28 ADAM9 ADAMTS14 ADAMTS6 ADAP2 ADAR ADAT1 ADAT2 ADAT3 ADCY10
ADCY7 ADCYAP1 ADD3 ADGRA3 ADGRB3 ADGRG3 ADGRG6 ADGRG7 ADH6 ADHFE1 ADIPOR2 ADK ADM ADNP ADNP2 ADO ADPRM ADRA1A ADRA1D ADRM1 ADSS1 ADSS2 AFAP1L1 AFDN AFG2B
AFG3L2 AFMID AFP AGBL3 AGBL5 AGFG1 AGGF1 AGK AGMAT AGO1 AGO4 AGPAT1 AGPS AGT AGXT AHCTF1 AHCYL2 AHI1 AHR AHRR AHSA2P AHSG AIF1 AIFM3 AIG1
AIMP2 AIP AK7 AK9 AKAIN1 AKAP1 AKAP11 AKAP19 AKAP7 AKIRIN2 AKR1B1 AKR1B10 AKR1C1 AKR1C2 AKR1C3 AKR1E2 AKT1 AKT1S1 AKT2 AKTIP ALAD ALAS1 ALB ALCAM ALDH1A2
ALDH1L1 ALDH3A2 ALDH3B1 ALDH7A1 ALG1 ALG10B ALG11 ALG13 ALG14 ALG1L1P ALG3 ALG6 ALG9 ALKBH1 ALKBH2 ALKBH3 ALLC ALMS1 ALOX12 ALOX12B ALOXE3 ALPK2 AMACR AMBP AMBRA1
AMER1 AMIGO1 AMMECR1 AMN1 AMPD2 AMT ANAPC10 ANAPC15 ANAPC2 ANAPC5 ANG ANGPTL8 ANK2 ANKAR ANKEF1 ANKFY1 ANKHD1 ANKMY2 ANKRD1 ANKRD11 ANKRD13A ANKRD17 ANKRD18A ANKRD20A4P ANKRD29
ANKRD33 ANKRD36 ANKRD36C ANKRD40 ANKRD45 ANKRD46 ANKRD50 ANKRD53 ANKRD55 ANKRD63 ANKRD65 ANKS4B ANKS6 ANKUB1 ANKZF1 ANLN ANO10 ANO6 ANO7 ANP32A ANP32B ANP32E ANTXR2 ANXA10 ANXA2
ANXA2R ANXA9 AOX1 AP1AR AP1G2 AP1M1 AP2A2 AP2B1 AP2M1 AP2S1 AP3B1 AP3B2 AP3M1 AP3M2 AP3S2 AP4S1 APAF1 APBB1 APC API5 APIP APOA1 APOA2 APOA4 APOA5
APOB APOBEC3B APOC2 APOC3 APOC4 APOF APOH APOL1 APOL3 APOLD1 APOO APOOL APP AQP3 AQP6 AQP7 AQR ARB2A ARCN1 ARF1 ARF5 ARFRP1 ARG1 ARGLU1 ARHGAP12
ARHGAP17 ARHGAP18 ARHGAP19 ARHGAP22 ARHGAP23 ARHGAP24 ARHGAP25 ARHGAP26 ARHGAP27 ARHGAP44 ARHGAP5 ARHGDIB ARHGEF1 ARHGEF12 ARHGEF16 ARHGEF37 ARID1A ARID1B ARID2 ARID4A ARID4B ARID5B ARK2N ARL14EP ARL17A
ARL4A ARLN ARMC1 ARMC3 ARMC5 ARMC6 ARMCX5 ARMH1 ARMH3 ARMH4 ARNT ARPC3 ARPC5 ARPIN ARPIN-AP3S2 ARPP19 ARRB1 ARRDC2 ARRDC3 ARSB ARSF ARSG ARSH ART4 ARTN
ARV1 ASB1 ASB6 ASCC2 ASDURF ASF1A ASGR1 ASGR2 ASIC4 ASMTL ASNSD1 ASPHD1 ASPSCR1 ASTE1 ASXL1 ASXL2 ATAD1 ATAD2 ATE1 ATF3 ATF5 ATF7IP ATF7IP2 ATG4B ATG4C
ATG5 ATG9A ATIC ATL1 ATMIN ATN1 ATP10D ATP13A1 ATP13A4 ATP1B3 ATP2A2 ATP2B1 ATP2B4 ATP5F1C ATP5F1D ATP5F1E ATP5IF1 ATP5MC1 ATP5MC3 ATP5MF ATP5MF-PTCD1 ATP5MJ ATP6V0A1 ATP6V0E2 ATP6V1A
ATP6V1B2 ATP6V1C1 ATP6V1D ATP7A ATP7B ATP8B4 ATP9B ATPAF2 ATR ATRIP ATRN ATRX ATXN1 ATXN2L ATXN3 ATXN7 ATXN7L1 ATXN7L2 ATXN7L3 AUH AURKA AUTS2 AVIL AVPI1 AVPR2
AXDND1 AXIN2 AZGP1 B2M B3GALNT2 B3GNT3 B4GALT4 B4GALT5 B9D1 B9D2 BAALC BABAM1 BABAM2 BACH1 BAD BAG3 BAIAP2 BAK1 BANP BARD1 BARHL1 BATF2 BAX BAZ2A BAZ2B
BBC3 BBOX1 BCAR3 BCAS1 BCAS2 BCAS4 BCAT1 BCDIN3D BCKDK BCL2L2 BCL3 BCL6 BCO2 BEND6 BEST1 BFSP1 BHLHE40 BICD2 BICDL1 BIN1 BIRC5 BIRC6 BIVM BKGD BLM
BLOC1S3 BLOC1S4 BLOC1S5 BLOC1S5-TXNDC5 BLOC1S6 BLTP2 BMAL1 BMERB1 BMF BMPR1A BNIP1 BNIP2 BNIP3L BOD1 BOD1L1 BORCS5 BPGM BPHL BPIFB1 BPIFB2 BPNT1 BPNT2 BPTF BRAT1 BRCA1
BRCC3 BRD2 BRD3 BRD4 BRI3BP BRIP1 BSG BTBD10 BTBD16 BTBD19 BTC BTD BTRC BUD13 BUD23 BZW2 C11orf21 C11orf52 C12orf43 C12orf76 C15orf40 C16orf89 C17orf113 C17orf75 C18orf21
C18orf32 C18orf54 C19orf12 C19orf38 C19orf44 C1D C1GALT1 C1orf105 C1orf159 C1orf174 C1orf210 C1orf52 C1orf53 C1orf74 C1QTNF6 C1S C2 C20orf202 C2CD3 C2CD4A C2CD5 C2orf42 C2orf76 C2orf92 C3
C3orf86P C4BPA C4BPB C4orf33 C4orf36 C5orf34 C5orf63 C6orf47 C6orf62 C7orf57 C8A C8B C8orf44 C9 C9orf40 C9orf85 CA10 CA11 CA13 CA2 CA5A CA8 CAAP1 CAB39 CAB39L
CABIN1 CABLES1 CACNA1A CACNA2D1 CACNA2D4 CACNB1 CACNB3 CACNG2 CACNG7 CACYBP CADM2 CADPS CALB1 CALCOCO1 CALD1 CALM1 CALM2 CALM3 CALR3 CAMK1 CAMK2D CAMK2G CAMKK2 CAMKMT CAMLG
CAMP CANT1 CANX CAP2 CAPG CAPN10 CAPN14 CAPN15 CAPN3 CAPN7 CAPRIN2 CAPS2 CAPZA1 CAPZA2 CAPZB CARD10 CARD14 CARD16 CARD19 CARD8 CARF CARHSP1 CARINH CARMIL2 CARNMT1
CARS2 CASC3 CASD1 CASK CASKIN2 CASP10 CASP3 CASP4 CASP8 CASS4 CAST CASTOR3P CASZ1 CAT CATSPERE CBFA2T2 CBFA2T3 CBL CBLB CBLC CBX7 CC2D2B CCAR1 CCAR2 CCDC117
CCDC124 CCDC126 CCDC13 CCDC136 CCDC137 CCDC14 CCDC142 CCDC15 CCDC159 CCDC163 CCDC174 CCDC191 CCDC192 CCDC25 CCDC43 CCDC47 CCDC57 CCDC6 CCDC66 CCDC68 CCDC71 CCDC71L CCDC78 CCDC83 CCDC86
CCDC88A CCDC90B CCDC91 CCDC97 CCL15 CCL15-CCL14 CCL16 CCL20 CCL27 CCM2 CCN2 CCN5 CCNB1 CCNB1IP1 CCNC CCND2 CCNDBP1 CCNG1 CCNG2 CCNH CCNJL CCNL1 CCNT1 CCNT2 CCNYL1
CCP110 CCR1 CCR10 CCRL2 CCSER2 CCT3 CCT6A CCT8 CCZ1B CD164 CD22 CD274 CD2AP CD2BP2 CD300LG CD36 CD37 CD3D CD55 CD68 CD70 CDADC1 CDC123 CDC14A CDC14B
CDC16 CDC25C CDC37 CDC42EP1 CDC45 CDC5L CDC73 CDCA3 CDCA4 CDCA7 CDCP2 CDH23 CDHR2 CDHR4 CDIP1 CDK1 CDK13 CDK18 CDK19 CDK2AP1 CDK5 CDK5RAP1 CDK5RAP2 CDK5RAP3 CDK8
CDKAL1 CDKL3 CDKL4 CDKL5 CDKN1A CDKN2B CDKN2C CDS2 CDV3 CDYL2 CEACAM1 CEBPB CEBPZ CELF1 CELF4 CELSR1 CELSR2 CELSR3 CENPC CENPH CENPK CENPM CENPO CENPU CEP112
CEP120 CEP128 CEP170 CEP192 CEP20 CEP250 CEP290 CEP295 CEP350 CEP43 CEP57 CEP70 CEP95 CERS2 CES1 CES2 CES3 CES5A CETN3 CFAP107 CFAP126 CFAP20 CFAP206 CFAP276 CFAP36
CFAP57 CFAP99 CFDP1 CFHR4 CFI CFL1 CFLAR CHAF1A CHAT CHCHD1 CHCHD10 CHCHD2 CHCHD4 CHCHD5 CHD1L CHD2 CHD6 CHD7 CHD8 CHEK2 CHFR CHGA CHGB CHI3L2 CHIC2
CHMP3 CHMP4B CHMP4C CHMP6 CHN2 CHODL CHP1 CHPF CHPT1 CHRNB4 CHST10 CHST13 CHST8 CHTF8 CIAO2A CIBAR1 CIDEC CILK1 CIMAP3 CIMIP5 CIPC CISD3 CITED2 CITED4 CKAP4
CKLF CKLF-CMTM1 CKS1B CLASP2 CLCN3 CLDN1 CLDN11 CLDN14 CLDN16 CLDN2 CLDN23 CLDN6 CLDND1 CLEC16A CLGN CLIC1 CLIC4 CLIP1 CLK4 CLMN CLN6 CLN8 CLNS1A CLP1 CLPB
CLPX CLSTN1 CLTA CLTC CLU CLUL1 CLYBL CMC1 CMC2 CMC4 CMPK1 CMTM3 CMTM8 CMTR1 CMTR2 CNBD2 CNKSR3 CNN3 CNOT1 CNOT10 CNOT2 CNOT4 CNP CNPPD1 CNPY4
CNTD1 CNTLN CNTNAP1 CNTRL COA1 COA3 COA6 COASY COBLL1 COG1 COG2 COG6 COG7 COIL COL18A1 COL21A1 COL27A1 COL9A2 COMMD1 COMMD10 COMMD2 COMMD3 COMMD3-BMI1 COMMD6 COMMD7
COMMD8 COMT COPA COPB1 COPB2 COPE COPS4 COPS5 COPS7A COPS7B COPS8 COQ10A COQ2 COQ5 COQ6 COQ8B CORO2A COX11 COX15 COX18 COX20 COX5B COX7A2 COX7A2L COX7B
COX7C COXFA4 CP CPB2 CPD CPE CPEB2 CPEB4 CPED1 CPLX2 CPN2 CPNE1 CPNE2 CPNE3 CPNE8 CPQ CPS1 CPSF1 CPSF2 CPSF6 CPSF7 CPVL CPXM2 CRADD CRAMP1
CRBN CRCP CREB3L4 CREB5 CREBRF CREM CRHR1 CRIP1 CRIP3 CRIPT CRIPTO CRK CRKL CRLF3 CRLS1 CRTC2 CRYBG1 CRYGC CRYZ CSAD CSDE1 CSF3 CSGALNACT1 CSK CSNK1A1
CSNK1D CSNK1G2 CSNK1G3 CSNK2A1 CSPP1 CSRNP1 CSRNP2 CSRNP3 CSTA CSTF1 CSTF2T CSTPP1 CT62 CTDP1 CTDSP1 CTDSP2 CTDSPL CTH CTIF CTNNB1 CTNNBL1 CTNND1 CTSA CTSB CTSC
CTSD CTSH CTTN CTU1 CTXN2 CUBN CUEDC1 CUEDC2 CUL2 CUL3 CUL4B CUL7 CUTC CUX1 CWC22 CWF19L2 CWH43 CX3CL1 CXCL17 CXCL2 CXCL8 CXXC1 CYB561D2 CYB5D2 CYB5R4
CYB5R5 CYCS CYGB CYLD CYP17A1 CYP19A1 CYP20A1 CYP21A2 CYP27A1 CYP2D6 CYP2E1 CYP2R1 CYP3A43 CYP4A11 CYP4F12 CYP4F3 CYP4V2 CYP4X1 CYP7A1 CYP8B1 CYREN CYRIB DAAM1 DAB1 DAB2
DAB2IP DAG1 DAGLB DAO DAPK1 DAPK2 DAPK3 DAZAP1 DBI DBT DCAF11 DCAF13 DCAF17 DCAF5 DCAF6 DCAF8 DCAKD DCBLD2 DCP1B DCP2 DCTD DCTN2 DCTPP1 DCUN1D3 DCUN1D4
DCUN1D5 DDB2 DDC DDHD1 DDHD2 DDIT3 DDIT4 DDO DDR1 DDT DDX17 DDX18 DDX19A DDX19B DDX23 DDX25 DDX39A DDX42 DDX46 DDX47 DDX49 DDX5 DDX50 DDX54 DDX55
DDX56 DDX59 DDX60L DEAF1 DECR1 DECR2 DEDD DEDD2 DEF6 DEFB1 DEFB121 DEK DENND10 DENND1A DENND1B DENND2B DENND4A DENND4B DENND5B DEPDC1 DEPP1 DEPTOR DERPC DESI2 DET1
DEXI DFFA DGAT1 DGAT2 DGCR8 DGKA DGKD DGKG DGKI DGKK DHCR24 DHODH DHRS12 DHRS2 DHRS3 DHRS4 DHRS4L2 DHRS7 DHRS7B DHRSX DHTKD1 DHX15 DHX16 DHX33 DHX40
DHX57 DHX8 DIAPH1 DIMT1 DIP2A DIP2B DIP2C DIP2C-AS1 DIXDC1 DKK1 DLC1 DLG1 DLG2 DLG5 DLX6 DMAC2L DMAP1 DMGDH DMKN DMXL1 DNAAF11 DNAAF4 DNAAF5 DNAH11 DNAH14
DNAH7 DNAJB11 DNAJB12 DNAJB2 DNAJC1 DNAJC10 DNAJC11 DNAJC17 DNAJC19 DNAJC2 DNAJC25 DNAJC25-GNG10 DNAJC27 DNAJC3 DNAJC30 DNAJC7 DNALI1 DNASE1 DNER DNM1L DNM3 DNMT3A DNPH1 DNTTIP1 DOCK6
DOCK7 DOCK8 DOK4 DOK6 DOLK DOLPP1 DONSON DOP1A DOP1B DOT1L DPP9 DPY19L1 DPY30 DR1 DRAM1 DRC2 DRC7 DRC8 DRD3 DRG2 DSC2 DSG2 DSP DST DSTYK
DTD1 DTD2 DTL DTNB DTWD1 DTWD2 DUSP11 DUSP16 DUSP18 DUSP19 DUSP6 DUSP9 DYDC2 DYM DYNC1I2 DYNC1LI1 DYNC1LI2 DYNC2H1 DYNC2I2 DYNLRB2 DYNLT1 DYNLT2 DYNLT4 DYRK4 DZIP1
E2F7 EAPP EARS2 EBAG9 EBP EBPL ECH1 ECHDC1 ECHDC2 ECI2 ECSIT EDC4 EDEM1 EEF1AKMT1 EEF1AKMT3 EEF1B2 EEF1E1 EEF1E1-BLOC1S5 EEF2K EEF2KMT EEFSEC EEIG1 EEPD1 EFHB EFHC1
EFL1 EFNA1 EFNA3 EGLN2 EHBP1 EHD1 EHD2 EHD3 EHD4 EHHADH EHMT1 EHMT2 EIF1B EIF2A EIF2AK4 EIF2B3 EIF2D EIF2S1 EIF3E EIF3F EIF3H EIF3J EIF4A2 EIF4A3 EIF4E
EIF4E3 EIF4EBP3 EIF4G3 EIF4H EIF5A EIF5A2 EIF5B ELAPOR1 ELF1 ELF2 ELFN2 ELK3 ELL ELL3 ELMO1 ELMOD2 ELN ELOA2 ELOC ELOVL3 ELOVL6 ELOVL7 ELP1 ELP3 ELP4
EMC1 EMC7 EME2 EMG1 EMID1 EML2 EMP2 EMSY ENC1 ENDOV ENKD1 ENKUR ENO1 ENOSF1 ENOX2 ENPP1 ENPP3 ENTPD5 ENTPD7 ENY2 EOGT EPB41 EPB41L2 EPB41L4B EPB41L5
EPB42 EPC1 EPG5 EPHA1 EPHA10 EPHA2 EPHB4 EPHX1 EPHX2 EPM2AIP1 EPRS1 EPS15 EPS8 EPS8L2 EPS8L3 ERAP1 ERBB2 ERBB3 ERC2 ERCC1 ERCC4 ERCC6 ERCC6L2 ERCC8 ERH
ERI1 ERI2 ERICH6 ERLIN2 ERMARD ERMP1 ERP44 ERVK3-1 ESAM ESCO1 ESCO2 ESD ESF1 ESPL1 ESPN ESR1 ESRP2 ESYT1 ESYT2 ESYT3 ETAA1 ETFA ETHE1 ETNK1 ETNK2
ETS2 ETV1 ETV4 ETV6 EVA1A EVA1B EVL EXD1 EXD2 EXOC1 EXOC2 EXOC3L1 EXOC3L4 EXOC4 EXOSC2 EXOSC3 EXOSC6 EXOSC9 EZH2 EZHIP EZR F10 F11 F12 F2
F2RL3 F7 FA2H FAAP20 FABP5 FADS1 FADS2 FAH FAHD1 FAHD2A FAM107B FAM117A FAM133B FAM135A FAM135B FAM13A FAM161B FAM168A FAM168B FAM169A FAM182B FAM184A FAM185A FAM186A FAM193B
FAM20A FAM218A FAM222A FAM227B FAM228A FAM228B FAM229B FAM3C FAM47E FAM53C FAM76A FAM76B FAM78A FAM81A FAM86B1 FANCI FARP1 FARSA FASN FASTKD1 FASTKD4 FASTKD5 FAXDC2 FBLL1 FBN1
FBXL16 FBXL17 FBXL18 FBXL19 FBXL4 FBXL5 FBXO15 FBXO21 FBXO28 FBXO30 FBXO33 FBXO34 FBXO38 FBXO4 FBXO43 FBXO5 FBXO7 FBXW11 FBXW8 FCAMR FCGR2A FCHO2 FCHSD2 FCMR FCRLA
FCSK FDFT1 FDPS FEM1A FEM1B FEN1 FER FERMT1 FERRY3 FEZ2 FEZF1 FGA FGD4 FGF14 FGF9 FGFR4 FGG FGGY FGL1 FH FHIP1A FHL2 FIBCD1 FIG4 FIGN
FILIP1L FITM1 FITM2 FKBP15 FKBP1A FKBP3 FKBP7 FKBP9 FKBPL FKSG59 FKTN FLACC1 FLCN FLOT1 FLRT3 FLVCR2 FLYWCH1 FMC1 FMNL1 FMNL2 FMNL3 FMO4 FMO5 FN1 FN3K
FNBP1 FNBP4 FNDC3B FNIP1 FNIP2 FOSL2 FOXA1 FOXA2 FOXA3 FOXJ3 FOXM1 FOXN2 FOXO3 FOXO6 FOXP1 FOXQ1 FPGS FPGT FPR1 FRA10AC1 FRAT1 FRG1 FRK FRMD1 FRMD4B
FRRS1 FRRS1L FRS2 FRY FSAF1 FSD1 FSIP2 FST FTCD FTCDNL1 FTH1 FTL FTSJ3 FUCA1 FUCA2 FUNDC2 FUT4 FUT5 FUT6 FUT8 FUZ FXYD2 FXYD6 FYB1 FYCO1
FYN FZD1 FZD3 FZD5 G6PC1 GAB1 GAB2 GABARAP GABARAPL1 GABPB1 GABRB3 GABRE GADD45GIP1 GAL3ST1 GALK1 GALM GALNS GALNT12 GALNT2 GAMT GANC GAREM1 GAREM2 GART GAS2
GAS2L3 GASK1B GATA1 GATA4 GATB GBA1 GBE1 GCFC2 GCH1 GCKR GCLC GCN1 GCNT1 GCNT2 GCNT3 GCSAML GCSH GDAP1 GDE1 GDF15 GDF9 GEMIN2 GEMIN5 GEMIN6 GET1
GFAP GFER GFI1 GFI1B GFM1 GFM2 GFOD1 GFUS GGA1 GGA2 GGACT GGPS1 GGT5 GGT7 GHITM GHR GHRL GID4 GIGYF2 GIN1 GINM1 GINS1 GIPC2 GIT2 GKAP1
GLB1 GLCCI1 GLCE GLDC GLG1 GLIPR1L1 GLIPR1L2 GLMN GLMP GLO1 GLOD5 GLP2R GLRA1 GLRA2 GLRX GLTPD2 GLYCTK GLYR1 GMDS GMFB GMPS GNA13 GNAI2 GNAL GNAQ
GNB1 GNB4 GNB5 GNG4 GNG5 GNL1 GNL3L GNPAT GNPDA2 GNPNAT1 GNPTAB GNPTG GNS GOLGA4 GOLGA6A GOLGA7 GOLGA7B GOLGA8B GOLM2 GOLPH3L GOLT1A GON7 GOPC GORASP2 GOSR1
GOSR2 GOT2 GP2 GP6 GPALPP1 GPAM GPATCH2 GPATCH2L GPATCH8 GPBP1L1 GPC6 GPD1L GPHRB GPI GPKOW GPLD1 GPN2 GPN3 GPR108 GPR155 GPR157 GPR158 GPR160 GPR17 GPR176
GPR19 GPR21 GPR37L1 GPR39 GPR6 GPR78 GPRC5B GPRC5C GPSM3 GPT GPT2 GPX2 GPX3 GRAMD1C GRAMD2B GRAMD4 GRB10 GRB7 GREB1 GRHL1 GRIA2 GRK3 GRK4 GRM1 GRM2
GRM7 GSAP GSDMD GSE1 GSK3A GSN GSPT1 GSS GSTA2 GSTA4 GSTCD GSTO1 GSX1 GTF2A1 GTF2B GTF2E1 GTF2E2 GTF2F2 GTF2H4 GTF2I GTF2IRD1 GTF3C1 GTF3C3 GTF3C6 GTPBP10
GTPBP2 GTPBP3 GTPBP4 GUCY1A2 GUCY2C GUSB GYPB GYPC GYPE H1-0 H1-2 H2AC11 H2AC21 H2BC12 H2BC17 H2BC4 H2BC5 H3-3A H3C1 H4C1 H6PD HAAO HACD1 HACD2 HACL1
HACL2 HADHA HADHB HAGH HAL HAMP HAVCR1 HAX1 HBP1 HBS1L HCAR1 HCFC1 HCN1 HDAC2 HDAC5 HDAC6 HDDC3 HDGF HDIP1 HEBP2 HECA HECTD2 HECTD3 HEG1 HELB
HELQ HEMK2 HEPH HERC1 HERC4 HERC5 HES1 HEXA HEXIM1 HEXIM2 HEY2 HGD HGFAC HGSNAT HHATL HHEX HIBADH HIBCH HIC2 HID1 HIF1AN HIGD1A HIKESHI HINFP HINT1
HINT2 HINT3 HIP1 HIPK1 HIRA HIVEP1 HLA-A HLA-DMA HLF HM13 HMBOX1 HMG20A HMGB2 HMGCL HMGCR HMGN1 HMGN3 HMGXB3 HMOX1 HMOX2 HMX3 HNF1A HNF4G HNMT HNRNPA1
HNRNPA2B1 HNRNPA3 HNRNPD HNRNPF HNRNPH3 HNRNPLL HNRNPU HNRNPUL1 HOGA1 HOMER2 HOOK1 HOOK2 HOXA5 HOXA6 HOXB5 HOXB9 HP HP1BP3 HPCAL1 HPD HPF1 HPN HPR HPRT1 HPS1
HPS3 HPX HRCT1 HRH2 HRH3 HROB HS1BP3 HS3ST2 HS3ST5 HSCB HSD11B1L HSD17B10 HSD17B11 HSD17B2 HSD17B4 HSD3B7 HSDL2 HSF2 HSP90AB1 HSP90B1 HSPA1A HSPA1B HSPA4 HSPA4L HSPA5
HSPA9 HSPD1 HSPE1 HSPE1-MOB4 HSPH1 HTR1A HTR5A HTRA1 HYCC1 IARS1 IBA57 IBTK ICAM1 ICE2 IDH1 IDH3B IER3IP1 IER5 IER5L IFI16 IFIT3 IFITM3 IFNAR1 IFNLR1 IFRD1
IFRD2 IFT122 IFT140 IFT20 IFT25 IFT38 IFT43 IFT46 IFT56 IFT70A IFTAP IGDCC4 IGF1R IGFALS IGFBP1 IGFBP2 IGFL1 IGFL4 IGSF10 IGSF23 IGSF3 IKBIP IKZF2 IKZF3 IKZF4
IL10RB IL12A IL13RA1 IL17RC IL18R1 IL18RAP IL1R1 IL1R2 IL1RAP IL1RN IL23A IL32 IL40 IL4R IL6R IL6ST ILF2 ILF3 ILK IMMP1L IMPA1 IMPACT INAVA ING3 ING4
INHBA INHBE INKA2 INO80B INO80B-WBP1 INO80C INO80D INPP1 INPP5D INPP5F INSM2 INSR INSYN1 INSYN2A INTS12 INTS14 INTS4 INTS5 INTS8 INTS9 INTU INVS IP6K2 IPO11 IPO13
IPO8 IQCN IQGAP1 IQGAP2 IQSEC1 IRAK4 IREB2 IRF2BP2 IRF2BPL IRF9 IRS1 ISCU ISG20 ISLR2 ISM1 ISOC2 ITCH ITFG1 ITGA1 ITGA2 ITGA2B ITGA3 ITGAL ITGB1 ITGB2
ITGB3 ITGB4 ITGB5 ITGB8 ITIH2 ITIH3 ITM2B ITPR1 ITPR2 ITPR3 ITPRID2 ITPRIPL2 IVD IVNS1ABP IZUMO1 JAG1 JAK2 JAKMIP1 JAML JARID2 JMJD1C JMJD4 JSRP1 KALRN KANSL1
KANSL3 KAT14 KAT7 KATNAL1 KATNBL1 KAZALD1 KBTBD4 KBTBD6 KBTBD7 KCNAB1 KCNAB2 KCNB1 KCNC1 KCNC3 KCND3 KCNH1 KCNH4 KCNH6 KCNH7 KCNIP2 KCNJ4 KCNK12 KCNMB3 KCNQ1 KCNQ2
KCNS2 KCTD14 KCTD16 KCTD18 KCTD19 KCTD2 KCTD20 KCTD21 KCTD6 KDM1A KDM1B KDM2A KDM3A KDM3B KDM5B KDM5D KDM7A KDM8 KDSR KEAP1 KHDC4 KHDRBS3 KHK KIAA0513 KIAA0586
KIAA0753 KIAA1217 KIAA1328 KIAA1586 KICS2 KIDINS220 KIF16B KIF17 KIF1B KIF20A KIF20B KIF21A KIF22 KIF2A KIF2C KIFAP3 KIFC1 KIFC3 KIN KLB KLF1 KLF15 KLHDC10 KLHL20 KLHL21
KLHL27 KLHL38 KLHL42 KLKB1 KLLN KLRK1 KMT2A KMT2B KMT2C KMT5B KNG1 KNL1 KNTC1 KPNA2 KPNA5 KPNA6 KPNA7 KRABD3 KRCC1 KRI1 KRR1 KRT37 KRT7 KRT8 KRTAP10-4
KRTAP10-6 KRTAP2-3 KRTAP2-4 KRTAP3-1 KRTAP5-7 KRTCAP2 KSR1 KYAT3 KYNU L3MBTL1 LACC1 LACTB2 LAMB3 LAMTOR1 LAMTOR2 LANCL1 LAPTM4B LARS1 LARS2 LASP1 LCK LCN15 LCORL LCP1 LDAH
LDHD LDLRAD1 LDLRAD4 LDLRAP1 LEAP2 LEMD1 LEMD2 LEMD3 LEPR LEPROT LEPROTL1 LETM1 LETMD1 LGALS1 LGALS8 LGR6 LHFPL2 LHFPL4 LHFPL5 LHX3 LIG1 LIMA1 LIMCH1 LIMD1 LIN28A
LIN28B LIN37 LIN54 LINC02961 LIPT1 LLGL2 LMAN1L LMAN2L LMBR1 LMBRD2 LMF2 LMNA LMNB2 LNP1 LNPK LNX1 LOC441493 LONP2 LOX LOXL4 LPAR6 LPCAT3 LPGAT1 LPIN2 LPP
LPXN LRBA LRFN2 LRG1 LRIF1 LRIG2 LRIG3 LRMDA LRP10 LRP11 LRP12 LRP3 LRP6 LRR1 LRRC17 LRRC28 LRRC36 LRRC37A3 LRRC37B LRRC40 LRRC4C LRRC59 LRRC61 LRRC75B LRRC8A
LRRFIP1 LRRIQ3 LRRTM3 LRSAM1 LSAMP LSM10 LSM2 LSM4 LSM5 LSM6 LST1 LTAP1 LTB4R2 LTBP1 LTBR LTO1 LTV1 LUC7L LUC7L2 LURAP1L LY6G5C LYPD5 LYPLA1 LYPLAL1 LYSMD1
LYVE1 LYZ LZTFL1 LZTR1 LZTS3 MAB21L3 MAB21L4 MACF1 MACO1 MACROH2A2 MAD2L1BP MADCAM1 MADD MAEA MAF1 MAG MAGEH1 MAGI3 MAK MAK16 MALSU1 MAMDC2 MAML3 MAMSTR MAN1A1
MAN1C1 MAN2A1 MAN2A2 MAN2C1 MANBAL MANSC1 MAOB MAP1LC3B MAP2K1 MAP2K3 MAP3K12 MAP3K13 MAP3K15 MAP3K19 MAP3K20 MAP3K7CL MAP3K8 MAP4 MAP4K3 MAP4K5 MAPK11 MAPK13 MAPK14 MAPK7 MAPK8
MAPK8IP1 MAPK8IP2 MAPKAPK3 MAPKBP1 MARCHF2 MARCHF4 MARCHF7 MARCHF8 MARF1 MARS2 MASP1 MASP2 MAST1 MAST3 MAT1A MAT2A MATK MATR3 MAU2 MAVS MAX MAZ MB MBD2 MBD5
MBD6 MBIP MBL2 MBLAC1 MBLAC2 MBNL1 MBNL3 MBOAT4 MBOAT7 MBTPS2 MC3R MC5R MCAM MCAT MCC MCCC1 MCF2L2 MCFD2 MCM2 MCM3 MCM4 MCM5 MCMBP MDC1 MDH1
MDM2 MDP1 MECP2 MECR MED10 MED11 MED12L MED13 MED16 MED18 MED21 MED23 MED25 MED27 MED4 MED8 MED9 MEF2C MEF2D MEI1 MEIOB MEIS1 MEIS2 MELK MELTF
MERTK MEST METAP1 METAP1D METAP2 METTL1 METTL13 METTL15 METTL16 METTL2A METTL2B METTL3 METTL8 METTL9 MEX3C MFAP3L MFF MFN1 MFSD1 MGAT5 MGME1 MGRN1 MGST2 MIA2 MIB1
MICALL1 MICALL2 MICOS13 MICU1 MICU2 MID1IP1 MIDEAS MIEF1 MIEN1 MIER1 MIGA1 MILR1 MINDY1 MINDY2 MINDY3 MIOS MIPEP MIPOL1 MISO1 MITF MIX23 MKKS MKRN1 MKRN2 MKS1
MLF2 MLH1 MLIP MLKL MLLT1 MLLT10 MMAB MMACHC MMADHC MMP11 MMP15 MMS19 MNAT1 MNMIP1 MOB4 MOCS1 MOCS2 MON1A MON2 MORF4L1 MORF4L2 MORN2 MORN4 MPC1 MPC2
MPDU1 MPG MPHOSPH8 MPIG6B MPLKIP MPND MPPE1 MPST MPZ MPZL1 MR1 MRAS MRFAP1L1 MRGBP MRPL1 MRPL16 MRPL17 MRPL19 MRPL22 MRPL28 MRPL3 MRPL33 MRPL34 MRPL35 MRPL37
MRPL39 MRPL40 MRPL44 MRPL46 MRPL48 MRPL50 MRPL52 MRPL55 MRPL58 MRPS10 MRPS12 MRPS14 MRPS15 MRPS17 MRPS18C MRPS2 MRPS22 MRPS23 MRPS24 MRPS25 MRPS26 MRPS27 MRPS30 MRPS31 MRPS33
MRPS34 MRPS9 MSANTD3 MSL2 MSLN MSMP MSR1 MT2A MTA1 MTA2 MTARC1 MTARC2 MTCP1 MTDH MTERF1 MTERF2 MTERF4 MTF2 MTFR1L MTHFD1 MTHFD1L MTHFD2L MTLN MTM1 MTMR12
